# hypertrophic cardiomyopathy 3

Organism: Xenopus tropicalis
Source: Alliance of Genome Resources disease annotations
Evidence codes: IEA electronic annotation

A familial hypertrophic cardiomyopathy that has material basis in heterozygous mutation in the alpha-tropomyosin gene (TPM1) on chromosome 15q22.

Associated genes (1):
- tpm1 (tropomyosin 1): implicated via orthology, IEA based on TPM1 (Hsa), Tpm1 (Mmu)

Identifier: DOID:0110309
Synonyms: cardiomyopathy familial hypertrophic 3; CMH3
Parent terms: is a familial hypertrophic cardiomyopathy
